# paraflocculus

Organism: Mus musculus
Source: Alliance of Genome Resources curated wild-type expression
Aspect: anatomical structure

Genes expressed here (6):
- Elmo1 (engulfment and cell motility 1): (TS28, RNA in situ) PMID:31521773
- Aldoc (aldolase C, fructose-bisphosphate): (TS28, immunohistochemistry) PMID:23780826
- Elmo3 (engulfment and cell motility 3): (TS28, RNA in situ) PMID:31521773
- Pcdh10 (protocadherin 10): (TS28, knock-in reporter) PMID:31891184
- Acp2 (acid phosphatase 2, lysosomal): (TS28, immunohistochemistry) PMID:23780826
- Elmo2 (engulfment and cell motility 2): (TS28, RNA in situ) PMID:31521773

Identifier: EMAPA:37402
Parent terms: part of cerebellar hemisphere
